GO term: inositol-1,4,5-trisphosphate 5-phosphatase activity
Species: Candidozyma auris
Database: Gene Ontology annotations
Description: Catalysis of the reaction: 1D-myo-inositol 1,4,5-trisphosphate + H2O = 1D-myo-inositol 1,4-bisphosphate + phosphate.
Identifier: GO:0052658
Parent terms: is a inositol-polyphosphate 5-phosphatase activity
Aspect: molecular function
Evidence codes: IEA electronic annotation

Genes annotated directly (1):
- B9J08_004734: enables, IEA
